GO term: habituation
Species: Danio rerio
Database: Gene Ontology annotations
Description: A decrease in a behavioral response to a repeated stimulus. This is exemplified by the failure of a person to show a startle response to a loud noise that has been repeatedly presented.
Identifier: GO:0046959
Parent terms: is a nonassociative learning
Aspect: biological process
Evidence codes: IGI genetic interaction; IMP mutant phenotype

Genes annotated directly (7):
- kif2a (kinesin family member 2a): acts upstream of or within, IMP PMID:34404749
- pcxa (pyruvate carboxylase a): acts upstream of or within, IMP PMID:25754827
- pappaa (pregnancy-associated plasma protein A, pappalysin 1a): acts upstream of or within, IMP PMID:25754827
- nf1b (neurofibromin 1b): acts upstream of or within, IGI with nf1a PMID:25176649; IGI with ZFIN:ZDB-GENO-130528-1 PMID:25176649; IGI with ZFIN:ZDB-GENO-260429-1 PMID:41582719; IGI with ZFIN:ZDB-GENO-260429-2 PMID:41582719; 2 more
- zdhhc17 (zDHHC palmitoyltransferase 17): acts upstream of or within, IMP PMID:32502414
- cacna2d3 (calcium channel, voltage dependent, alpha2/delta subunit 3): acts upstream of or within, IMP PMID:25754827
- adgrl3.1 (adhesion G protein-coupled receptor L3.1): acts upstream of or within, IMP PMID:37783687
